Organism: Homo sapiens
Source: ENCODE eCLIP, as collected in the RBP Gene Set Collection v1.0
Content: genes whose RNA carries reproducible eCLIP peaks of the protein in the named cell line

Bound RNAs (27):
- SNORD3D (small nucleolar RNA, C/D box 3D)
- AMDHD2 (amidohydrolase domain containing 2)
- MLXIPL (MLX interacting protein like)
- SLC2A1 (solute carrier family 2 member 1)
- EIF3B (eukaryotic translation initiation factor 3 subunit B)
- SNHG9 (small nucleolar RNA host gene 9)
- SNORD3A (small nucleolar RNA, C/D box 3A)
- DHFR (dihydrofolate reductase)
- SNORA62 (small nucleolar RNA, H/ACA box 62)
- SNORD3B-1 (small nucleolar RNA, C/D box 3B-1)
- NUCLEOLIN (nucleolin multifunctional protein)
- RPSA (ribosomal protein SA)
- SNORD3C (small nucleolar RNA, C/D box 3C)
- GRAPL-AS1 (GRAPL antisense RNA 1)
- RPS13 (ribosomal protein S13)
- UCKL1 (uridine-cytidine kinase 1 like 1)
- MTA1 (metastasis associated 1)
- STK3 (serine/threonine kinase 3)
- ACER3 (alkaline ceramidase 3)
- TLE3 (TLE family member 3, transcriptional corepressor)
- H1-2 (H1.2 linker histone, cluster member)
- SNORA78 (small nucleolar RNA, H/ACA box 78)
- COL27A1 (collagen type XXVII alpha 1 chain)
- SNORD14B (small nucleolar RNA, C/D box 14B)
- MIR663AHG (MIR663A host gene)
- RRBP1 (ribosome binding protein 1)
- PCED1A (PC-esterase domain containing 1A)

RNA-binding protein and cell line: UTP18 HepG2
